Organism: Homo sapiens
Source: miEAA, miRPathDB Reactome mature

microRNAs (23):
- hsa-miR-125b-5p
- hsa-miR-15b-5p
- hsa-miR-16-5p
- hsa-miR-186-5p
- hsa-miR-18a-3p
- hsa-miR-193b-3p
- hsa-miR-30a-3p
- hsa-miR-31-3p
- hsa-miR-3161
- hsa-miR-324-5p
- hsa-miR-34a-3p
- hsa-miR-376a-2-5p
- hsa-miR-423-3p
- hsa-miR-4312
- hsa-miR-4475
- hsa-miR-5007-5p
- hsa-miR-635
- hsa-miR-6508-5p
- hsa-miR-652-3p
- hsa-miR-664a-3p
- hsa-miR-8067
- hsa-miR-92a-3p
- hsa-miR-93-5p

microRNA set: Rev-mediated nuclear export of HIV RNA
